# Proteins Involved in Hyperparathyroidism

Organism: Homo sapiens
Source: Enrichr library Elsevier Pathway Collection
Set type: genes taking part in a curated pathway
Resource: http://www.transgene.ru/disease-pathways/

Genes (16):
- BGLAP (bone gamma-carboxyglutamate protein)
- CASR (calcium sensing receptor)
- CCND1 (cyclin D1)
- CDC73 (cell division cycle 73)
- EZH2 (enhancer of zeste 2 polycomb repressive complex 2 subunit)
- FGF23 (fibroblast growth factor 23)
- FXYD4 (FXYD domain containing ion transport regulator 4)
- GCM2 (GCM transcription factor 2)
- INS (insulin)
- KL (klotho)
- MEN1 (menin 1)
- PTH (parathyroid hormone)
- REN (renin)
- RET (ret proto-oncogene)
- VDR (vitamin D receptor)
- WT1 (WT1 transcription factor)
